Transcription factor: ZKSCAN5 (zinc finger with KRAB and SCAN domains 5)
Species: Homo sapiens
Database: ChEA3 tissue library, heart
Content: genes co-expressed with the factor in samples of this tissue

Co-expressed genes (300):
TAF2, AP3B1, SMC6, DCLRE1C, RSPRY1, RPS6KC1, POLR1B, LZTFL1, S100PBP, CLINT1, ZNF45, CSNK1G3, MSH3, SNIP1, SEC23IP, DDX52, AIRIM, RBBP5, SLC24A1, BBS7, AKAP10, PLRG1, SESTD1, GTF3C3, FBXO22,
SRPK1, SRPK2, HPS4, MED17, NCBP1, GTF2H3, SLC30A6, PIK3C3, RNF111, DHX40, ARFIP1, PHF20, ZNF561, LEMD3, RNGTT, HNRNPLL, NOL8, CDK13, SNX2, UMPS, ZNF616, PARN, BTBD7, CDK8, KIN,
SENP2, PPIL4, DROSHA, DDX20, MTMR2, RPGRIP1L, GON4L, ZRANB3, NAA35, HAUS6, TIMM10B, ZNF226, ECD, BAG4, WDR75, RIOK2, SMG8, TCF12, TOPORS, ANAPC1, XRN2, SRFBP1, ZSCAN29, GSTCD, USP48,
NOC3L, PMS2, TAF1B, TMEM184C, LARS1, ZFP82, CRNKL1, YARS2, ABI1, PWWP2A, ODR4, CEP89, SDAD1, TUBGCP5, WDR43, ZNF281, DCAF10, SENP5, RFT1, UTP25, ZBED4, CLTC, TDP1, TMEM39A, PALS1,
PRPF40A, DDX18, TYW1, CYFIP1, IMPACT, CD2AP, SUPT20H, WWC2, DNAJC16, TLK2, SCFD1, VPS4B, ZBTB14, PRPF39, SLC35D1, EXOC2, FIP1L1, DBR1, MED23, KLHL9, TLK1, EXOSC3, APPBP2, SPTLC2, TBC1D5,
CEP164, GPALPP1, ZBTB24, ZNF623, DCAF13, VIRMA, ZFYVE9, YME1L1, RALGPS2, SPICE1, TPGS2, SLC37A3, CHD8, MED1, OGFOD1, ATMIN, RNF170, ACTR8, PSMD5, DHX8, GEMIN5, LIN54, LPIN2, NOM1, TP53BP1,
SCYL3, CTR9, C12orf43, TTC17, RIT1, POLR2D, ZNF610, RAD18, KIAA0753, ITSN1, IARS1, RELCH, CAAP1, BLOC1S5, ARID4B, R3HDM1, PRPF4, DZIP1, CCDC174, PPIL3, COPB1, EXTL2, CDC27, TP53RK, AASDH,
SYNRG, UBXN7, ZNF426, ZNF250, GPATCH2, NEMF, CSPP1, PPWD1, SUDS3, THUMPD1, SNAPC3, SUCO, OXSR1, DDX31, ZNF329, TPP2, JAM3, RMP64, PHAX, ZNF35, IFT74, MAPK8, TMBIM6, TTC3, WDR19,
ZCCHC9, MAGOHB, PPM1D, PDCL, KMT5B, SMARCAD1, U2SURP, TMEM181, PGM2, PAXIP1, NEDD1, RBBP8, ZNF317, USP7, FBXO33, SEC24A, SKIC3, RAB22A, ZFC3H1, ACACA, RARS2, TUBGCP4, PIGM, ATF6, METTL8,
SLC25A17, DERL2, RFX7, PRRC1, APPL2, BUB3, GFPT1, UTP15, RSL1D1, MYNN, PPP4R3A, RUFY2, HMGXB4, MAP3K7, SRP72, PRKCI, FARP2, GTPBP4, SLC35B4, METTL9, NKAPD1, RCN2, SLC10A7, ZNHIT6, RBBP9,
WAPL, ESCO1, TNKS, CNOT6, URI1, COX19, CSTF1, CWC22, RAD54B, VHL, CLNS1A, DDX47, SUV39H2, HLCS, MAK16, SEC24B, MAGI3, SRBD1, LDAH, ZSCAN25, UBA6, POFUT3, APAF1, LCA5, ZUP1,
SNX5, TIPIN, TMEM135, DUSP11, PMS1, EEF1AKMT2, BLTP3B, APTX, ZNF197, TRIM32, CEP290, PPP1R8, CAMSAP2, RARS1, NSF, PAWR, POLR3D, ZNF557, GART, THOC5, TBP, DOCK7, UTP14C, ZW10, TCP11L1
